# brachydactyly type A2

Organism: Xenopus laevis
Source: Alliance of Genome Resources disease annotations
Evidence codes: IEA electronic annotation

A brachydactyly characterized by autosomal dominant inheritance of malformations of the middle phalanx of the index finger and anomalies of the second toe that has material basis in heterozygous mutation in the BMPR1B gene on chromosome 4q or in the GDF5 gene on chromosome 20q11 or heterozygous duplication in a regulatory element of BMP2 on chromosome 20p12.

Associated genes (6):
- bmp2.L (bone morphogenetic protein 2 L homeolog): implicated via orthology, IEA based on BMP2 (Hsa)
- bmp2.S (bone morphogenetic protein 2 S homeolog): implicated via orthology, IEA based on BMP2 (Hsa)
- bmpr1b.L (bone morphogenetic protein receptor type 1B L homeolog): implicated via orthology, IEA based on BMPR1B (Hsa)
- bmpr1b.S (bone morphogenetic protein receptor type 1B S homeolog): implicated via orthology, IEA based on BMPR1B (Hsa)
- gdf5.L (growth differentiation factor 5 L homeolog): implicated via orthology, IEA based on GDF5 (Hsa)
- gdf5.S (growth differentiation factor 5 S homeolog): implicated via orthology, IEA based on GDF5 (Hsa)

Identifier: DOID:0110965
Synonyms: BDA2; brachymesophalangy 2; brachymesophalangy II; Mohr-Wriedt type brachydactyly
Parent terms: is a brachydactyly; is a autosomal dominant disease
